# Suprabasal outer layer cell, Skin

Organism: Mus musculus
Source: CellMarker 2.0
Tissue: Skin
Condition: normal

Marker genes (9):
- Krt14 (keratin 14): experiment (PMID 32109378)
- Krt79 (keratin 79): experiment (PMID 32109378)
- Krt5 (keratin 5): experiment (PMID 32109378)
- Barx2 (BarH-like homeobox 2): experiment (PMID 32109378)
- Apoe (apolipoprotein E): experiment (PMID 32109378)
- Krt6a (keratin 6A): experiment (PMID 32109378)
- Wfdc18 (WAP four-disulfide core domain 18): experiment (PMID 32109378)
- Pthln: experiment (PMID 32109378)
- Cst6 (cystatin E/M): experiment (PMID 32109378)

Papers: The Molecular Anatomy of Mouse Skin during Hair Growth and Rest. Cell stem cell 2020 (PMID 32109378)
